histone lysine methylation (GO:0034968)
Caenorhabditis elegans, WormEnrichr library GO Biological Process GeneRIF Predicted zscore

Set type: genes predicted for the term from their co-expression with genes already linked to it

Genes (200):
aap-1, adr-1, ani-1, apc-1, apc-17, apr-1, aspm-1, athp-1, athp-2, atm-1, attf-2, B0205.1, B0511.12, bath-34, bltp-2, bmk-1, brc-1, brf-1, btf-1, C18H2.2, C28A5.1, C32D5.10, C49F5.6, C50B6.3, C50F2.2,
capg-1, ccep-97, cdc-5L, cdl-1, cec-6, ced-4, ced-9, cfp-1, chk-1, citk-1, citk-2, clsp-1, ctf-4, ctr-9, cyk-4, dcap-2, dcr-1, dna-2, dnsn-1, dog-1, dom-3, dpy-26, drsh-1, dscc-1, efl-1,
emb-5, eri-1, evl-14, F01G4.4, F12F6.1, F54B3.1, F57C9.4, fcd-2, gcn-2, gei-6, gfl-1, gldr-2, gon-4, gsox-1, hcp-1, hcp-6, hel-1, him-1, hira-1, hrpf-2, hrpk-2, hsr-9, htp-3, htz-1, icp-1,
ints-7, isw-1, jhdm-1, jmjd-1.2, jmjd-2, K06B9.4, kin-18, kle-2, klp-19, knl-2, let-363, let-418, lex-1, lin-13, lin-35, lin-38, lin-49, lin-54, lin-65, lsd-1, mcd-1, mcm-10, mcm-7, mel-28, mes-3,
mes-4, met-2, mip-2, mre-11, msh-5, msh-6, mtk-1, mtr-4, mut-7, ndc-80, nefr-1, nfi-1, nmy-2, npp-10, npp-15, npp-21, npp-3, npp-6, npp-8, nrd-1, nyn-2, orc-4, pbrm-1, pcmd-1, phf-10,
pig-1, plk-1, pola-1, pole-1, polq-1, ppm-1.D, pqe-1, pqn-59, prp-8, rad-50, rad-54.L2, rbr-2, rgr-1, rif-1.1, rig-4, rmh-1, rod-1, rrf-3, sas-1, scc-1, scc-3, sdc-1, secs-1, set-2, set-21,
set-24, set-5, sftb-1, sgo-1, sin-3, smc-3, smc-4, smc-5, smc-6, smgl-2, smrd-1, snpc-4, snrp-200, spdl-1, spr-5, spt-5, sumv-1, sur-2, swsn-2.2, swsn-4, swsn-7, T07F8.4, T26A5.6, taf-1, taf-2,
tam-1, tbck-1, teg-4, thoc-2, tim-1, top-2, tra-2, tres-1, trr-1, ubr-5, ulp-2, unc-40, unc-59, unc-71, usp-48, wapl-1, wnk-1, xpo-1, Y119C1A.1, Y50D4A.1, Y57A10A.4, ythc-2, zen-4, ztf-8, zyg-9
